Organism: Mus musculus
Source: MSigDB 2026.2.Mm, GO biological process

Members (45):
Anks1, Chn1, Rasa1, Epha6, Efna5, Efna2, Tiam1, Notch1, Epha2, Epha4, Efna4, Efnb2, Ephb2, Ngef, Anks1b, Efna1, Diaph2, Lyn, Epha3, Ntrk1, Ephb6, Crk, Efna3, Efnb1, Git1,
Epha7, Ss18, Cdk5r1, Epha5, Nck2, Ptpn11, Rbpj, Abl1, Efnb3, Ptk2, Epha1, Epha10, Diaph1, Nck1, Ntrk3, Ephb1, Epha8, Ephb3, Ephb4, Sipa1l1

Gene set: GOBP_EPHRIN_RECEPTOR_SIGNALING_PATHWAY
ephrin receptor signaling pathway
Exact source: GO:0048013
